Organism: Homo sapiens
Source: Human Protein Atlas

Genes (470):
SUSD2, CARNS1, NKAIN3, ITIH1, COL4A5, NPNT, KRT18, CNTN4, WFDC1, PDLIM3, FHIP1A, GATM, LDB3, LNP1, SLC38A1, DACT3, CASZ1, PDK3, ENAM, GATA6, BMPR1B, JPH3, HTR4, AKAP6, MAMDC2,
RPE65, DGKG, PALLD, ADGRL3, PRKG1, NXNL2, PLCB4, SHC4, PCP4, PGAP4, EDIL3, PACSIN2, MYOCD, RIPK4, EBF4, CC2D2B, GRIK5, CAP2, WNK2, IL17B, PCSK2, LGI1, RARB, RIMS3, TRPC4,
FAXC, PPP2R2B, WDR1, CTNNA3, SLC6A17, FLNA, SYNPO2, SCUBE3, ART3, FBXO21, AKAP1, SOX2, PGPEP1L, WIPF3, OR51E2, EPPK1, PHYHIP, PRIMA1, NPPC, NOG, NEXN, PDZRN4, SYT11, CPNE6, HOXC11,
MPP7, CYFIP2, POF1B, TP53INP2, COL4A6, MN1, COL28A1, SMARCD3, TMEM252, FOXO6, SLITRK5, CCDC110, C3orf70, PROB1, FBXO40, RYR2, SHISAL1, MYOM1, MAS1, ADAMTSL5, LRRC4B, GDF3, CAND2, RPS6KA6, B4GALNT1,
PCYT1B, INHBA, C8orf88, KANK2, KBTBD13, RHPN2, CCDC81, TAGLN, KLHL42, SMTN, TRNP1, RRAD, CCDC190, GDF7, TSPOAP1, PHF1, FAM110C, TPM1, UNC13C, DTX3, FOXD3, COL9A3, RERG, INSC, POPDC1,
RNF5, STAC2, MYH11, SUSD5, NOL4, PI15, RERGL, SCN3A, LPP, DHX35, KY, NFASC, GALNT17, ENTPD1, MSRB3, ZSCAN4, LRRC7, EFHC2, SORCS1, KAT7, B4GALNT4, RYR3, GIPC3, EPHA5, LGR6,
OCA2, SCRG1, SULF1, PKHD1L1, SVIL, SLC6A16, ST8SIA6, GPR20, MEF2D, TCEAL2, C12orf75, SLC8A1, CNN1, PLD5, SALL2, USP54, RND2, PCDH7, MYT1L, CSRP2, CSDC2, DTNA, FLNC, PBXIP1, GFRA3,
ZSCAN31, NRG3, KLHL38, CKMT2, SAMD12, SRL, CALD1, KBTBD12, RBM24, SLC2A12, PCDH20, SLURP2, MUSTN1, DBNDD2, FAM181B, FYCO1, PLP1, FAT3, KCNJ3, NCAM1, LDOC1, DMPK, TP53TG5, HSPA2, C10orf71,
PCDH11X, IRF6, PIP4K2C, DCAF12L1, TMOD1, DSTN, B3GALNT2, PPP1R12C, IGF1R, SCN3B, DAB1, ANKRD34A, SAMD14, PLN, CSRP1, PCSK1N, MAL, LRATD1, DYNC1I1, SYNDIG1, NALCN, TIPE3, GPM6A, CACNA1H, HEY2,
GARNL3, FOXD1, CBX7, GMPR, ACTG2, CGNL1, PROX1, L1CAM, RABGAP1, KCNN3, PTP4A3, MOB2, OPCML, SSBP3, BRINP1, PPP1R3C, MYOZ1, PTGDS, CFL2, ASXL3, RELN, TMEM35A, TFF3, PPP1R12A, ARHGEF25,
ART4, SELENOW, KCNT1, PTGES3L, GCNT4, CDKL5, METTL24, FBXO32, ABRA, JPH2, IGFBPL1, LTBP1, TTBK1, CBX6, SETD1B, TRABD2B, ZSCAN18, SCG3, RSPO3, SLC38A3, ANGPTL7, HS3ST1, MICAL2, KCNAB1, SPEG,
HSD17B6, MYOZ2, PRKAA2, MYL9, LRRTM1, TOX, SHROOM3, GRIN2A, HSPB3, TEAD3, SELENOM, PDLIM5, FHL5, NTRK3, NCS1, PRUNE2, SLC25A4, NAP1L2, KCNH2, ARHGEF37, CLDN10, HES4, TGFB1I1, CA11, SGCA,
ITGB1BP2, PLEKHG3, FOXL1, MAPRE2, REEP1, TMEM25, ROCK1, LYPD6, FZD10, P2RX1, CASQ2, RASSF10, ITIH4, ENDOD1, ATP2A3, CACNB2, RASL12, GNG8, SOX10, XKR4, SLMAP, PKIG, CDH19, PLEKHB1, GPRASP1,
PCDH10, OTC, KCNMB1, MYRF, SRF, PLK5, NBEA, MYLK, EDNRA, APBB1, RCAN2, PARD6G, STAB2, FLRT3, IGSF9B, CNTN2, HMCN2, KCNQ4, CLDN1, TBC1D1, ASB12, TCEAL4, AMIGO2, GABRA4, TBXA2R,
NKD1, GRIA2, FOXC2, RADIL, PTCHD1, STUM, CAMK2G, LMOD1, ITGA8, ZNF536, SV2A, SLAIN1, TBX1, THSD4, KCNA5, ARTN, MAPK4, GUCY1A1, GNAO1, NACAD, MYO3A, TCEAL3, CHD5, ACTC1, TSPAN2,
DST, PPP2R2C, SYNM, PCP4L1, XK, C11orf96, PDE3A, FBLIM1, EMD, SLC51B, FZD3, BAG2, ST6GALNAC5, PRDM16, ITIH3, ENTPD2, NXPH3, FRK, MPP2, PGM5, SLC22A2, EXTL1, FBXO16, TMEM61, ALDH1B1,
TTLL7, NAF1, CRTC3, MMRN1, NRXN1, SEMA4C, DNAJC5G, TCEAL1, ASB2, OXGR1, ST6GAL2, ARNT2, MAGEC3, AOPEP, DNAJB5, VIPR2, ADARB1, MICAL3, CMTM5, PNCK, RAMP1, NT5DC3, HSPA4L, SLC30A3, IRAG1,
LCNL1, DUSP26, ZNF774, ITPR1, HTR1B, NTS, KCNMA1, RAB9B, SPEGNB, LGI3, TENT5B, SBSPON, NTN1, PDZD4, CCDC3, MAP3K20, NPAS4, SORBS2, ITGB4, PPP1R12B, STMN4, DIRAS1, FBXL22, ACKR5, SLC20A2,
TPM2, RGS7BP, NEXMIF, WFDC2, NTF3, STOX2, ARHGAP44, BRSK1, DES, INPP5A, EMILIN3, PRKCZ, ACTA2, ADRA2C, SGSM1, LSMEM2, NPTX1, GYG1, RAB5B, ERBB3

Gene class: Adipose subcutaneous - Smooth muscle cells (cell type enriched in tissue)
